# transcription regulator inhibitor activity

Organism: Dictyostelium discoideum
Source: Gene Ontology annotations
Aspect: molecular function
Evidence codes: IBA biological aspect of ancestor

A molecular function regulator that inhibits the activity of a transcription regulator via direct binding and/or post-translational modification.

Genes annotated directly (2):
- DDB_G0293190 (hypothetical protein): enables, IBA
- DDB_G0284587 (hypothetical protein): enables, IBA

Identifier: GO:0140416
Parent terms: is a molecular function inhibitor activity
